Organism: Candidozyma auris
Source: Gene Ontology annotations
Aspect: molecular function
Evidence codes: IEA electronic annotation

Genes annotated directly (1):
- B9J08_001871: enables, IEA

GO term: RNA strand annealing activity
An activity that facilitates the formation of a complementary double-stranded RNA molecule.
Identifier: GO:0033592
Parent terms: is a single-stranded RNA binding; is a catalytic activity, acting on RNA; is a annealing activity
